Gene set: MNT human tf ARCHS4 coexpression
Species: Homo sapiens
Database: Enrichr library ARCHS4 TFs Coexp
Set type: genes whose expression correlates most with the named gene across public RNA-seq samples
Resource: http://amp.pharm.mssm.edu/archs4

Genes (299):
ABCA7, ABCC10, ABTB1, AC079248.1, AC108938.5, ADAM8, ADAMTSL3, ADGRE5, ADGRG3, AGRP, AKNA, ALOX5, AMPD2, ANKRD11, ANKRD13D, AP000347.2, AP2A2, AP4S1, AP5B1, ARAP1, ARHGAP27, ARHGAP33, ARHGAP45, ARHGEF1, ARID1A,
ARK2C, ARRB2, ATG16L2, ATG2A, ATN1, ATOSB, ATP6V0C, ATXN2, ATXN2L, BASP1P1, BAZ2A, BICDL1, BICRA, BRI3, BTBD19, BTBD2, C15orf40, C2CD2L, C2CD3, C4orf36, C5AR2, CA5A, CAMTA2, CAPN10, CCDC88B,
CFLAR, CFP, CHD2, CHD3, CHFR, CIC, CICP14, CLASRP, CNOT3, CORO7, CREBBP, CRTC2, CSF2RA, CSNK1D, CSNK1E, CSNK1G2, CSPG4P12, CTD-3088G3.8, DENND4B, DISP2, DMWD, DNM2, DOT1L, E2F3P2, EME2,
EML3, EP300, EPN1, EVL, FAM131A, FAM157A, FAM193B, FAM221A, FBRS, FBRSL1, FBXL18, FCAR, FGD3, FHIP2B, FLYWCH1, FMNL1, FOXK1, FRAT1, GAB2, GAK, GATAD2B, GIGYF1, GLT1D1, GMIP, GNRHR2,
GRK2, GRK6, HDAC10, HECTD4, IL12RB1, IL17RA, IQCN, IQSEC1, ITGAX, ITSN2, IZUMO2, JAK3, JMJD7-PLA2G4B, JUND, KCNK6, KDM2A, KDM4B, KIF21B, KLF2, KMT2B, KMT2D, LENG8, LILRA2, LILRB3, LMBR1L,
LRCH4, LRG1, LRRC25, LST1, LTBR, LY6G5B, MAN2C1, MAP2K7, MAP3K11, MAP3K14, MAP6, MAP7D1, MAPK8IP3, MARK2, MBD6, MECP2, MED25, MEF2D, MEFV, MGRN1, MICAL1, MIDN, MLLT1, MLLT6, MLXIP,
MMP24OS, MMP25, MOB3A, MRGBP, MTHFR, MYADM, MYO1F, NADK, NAGK, NAIP, NBEAL2, NCOA6, NCOR2, NFAM1, NLRC3, NLRP1, NLRP12, NTNG2, OPA3, ORAI2, PACS1, PARP15, PARVG, PBX2, PCSK7,
PER1, PEX26, PHF12, PIK3CD, PITPNM1, PKD1P1, PKD1P6, PLCB2, PLEKHM1, PLEKHM1P1, PLXNA3, POLR2J3, PPM1F, PPP1R12C, PPP1R9B, PRKD2, PRMT2IP, PROSER3, PRR12, PSD4, PSTPIP1, PTAFR, PTPN23, R3HDM4, RAB43,
RARA, RASGRP4, RBM33, RELT, RERE, REXO1, RGS12, RILPL1, RILPL2, RIPOR1, RNF166, RNF44, RNPEPL1, RP11-192H23.4, RP11-206L10.2, RP11-274B21.4, RP11-434D12.1, RP11-494K3.2, RP11-958N24.1, RPL34P34, SAMD4B, SARM1, SBK1, SBNO2, SETD1B,
SF1, SGSM2, SH2B1, SH2D3A, SH3BP1, SH3BP2, SIGLEC10, SIGLEC14, SIN3B, SIRPB2, SKI, SLC11A1, SLC12A9, SLC35E3, SMAP2, SMARCA4, SMPD3, SPI1, SPIRE2, SRCAP, SRRM2, ST3GAL2, STAT6, SUN2, SYMPK,
TBC1D10B, TBC1D17, TCF25, TEPSIN, TGFB1, THEMIS2, TLE3, TMEM120B, TMEM259, TMEM63A, TNK2, TNRC18, TRAPPC14, TRIM41, TRIM56, TRIM66, TRIOBP, TSC2, TSLIG3C, TTLL3, TUBGCP6, TYK2, ULK1, VPS37B, VPS9D1,
VSIR, VWC2, WAS, WASH5P, WASH6P, WDR90, WDR93, WDTC1, XPO6, YPEL3, ZBTB7B, ZDHHC18, ZDHHC8, ZMIZ2, ZNF26, ZNF276, ZNF316, ZNF385A, ZNF445, ZNF506, ZNF785, ZNF8, ZNF865, ZSWIM8
